# MCAS

Organism: Homo sapiens
Source: Harmonizome dataset DepMap CRISPR Gene Dependency
Set type: cell line
Association: gene-cell line associations by sensitivity of cell line to gene knockdown
Measurement: relative cell proliferation

cell line derived from ovary (Cancer Cell Line Encyclopedia)

Genes (426):
SEMA3A, CLDN4, ELMO3, ATP11A, EPS15, STX1A, KCNG1, CDH1, TENT4A, EHF, KCTD7, ELN, KLHL20, CREB1, EHBP1L1, SPPL3, GNPTG, DKK4, ANKRD1, PEX5, GPD2, ABI1, ZNF789, GSTM5, SH3BGRL3,
RASSF8, ADAM9, AMELX, STEAP4, NSD1, PEX14, C1GALT1, SOBP, ELAPOR2, XKRX, PRKCZ, LRRC15, HSD17B4, PPP1R14D, EIF4EBP1, CHRNA6, VDAC3, HTT, RMDN3, EPS8L2, TJP1, PSG4, RNF114, DEF6, OR6C2,
PATJ, PIK3R2, GCKR, PALS1, PON1, CD151, TMEM14B, GLYR1, SHMT1, CDPF1, USP54, BCAS4, KRTAP13-2, GPRC5B, ETS1, PSG8, SRI, RIPOR3, CTNND1, CRB3, KRTAP4-4, RAP1A, CDRT15L2, CTNNA1, ADGRA1,
GLB1, ABCD1, PARD6B, APRT, COL1A1, ACOX1, SSPN, TACC2, OR5F1, VPS37D, OR10V1, MAP1A, SLK, OR51B4, TMEM270, GTF2IRD1, PEX6, C1orf116, ARHGAP29, FARP1, STXBP2, CEBPB, IFNA21, PHF14, HOGA1,
ITGA3, NAXE, PEX26, C1orf198, OR13G1, CALCR, KRTAP13-3, ZNF225, ACSM6, LCE1D, ST3GAL1, IFT80, PKP4, DNAJC30, RAPGEF5, SPARC, GRPR, RAB35, ZDHHC14, VPS9D1, MOXD1, ALCAM, PPP2R5E, F11R, SLC43A3,
HSBP1, STAR, NACC1, TULP3, BRSK2, KRTAP10-11, PHGDH, WASF2, PSEN2, UGT1A7, PIGR, ANXA7, MLXIPL, AXL, CALHM3, MME, EIF2AK4, TRIM50, SPINT2, DGCR2, PEX1, PUSL1, PSAT1, AFDN, DXO,
RFWD3, WASL, SORT1, GPIHBP1, ZNF80, PEX13, KRT18, TECPR1, GNB1, AKAP11, ANXA5, ITPRIPL1, SMAD3, SET, SMOX, C6orf89, FICD, BAG6, CABLES1, C2CD2, CPNE7, ITGB1, TGIF1, CC2D1B, SPRING1,
LYSET, NTPCR, TRAPPC9, CD37, CNOT10, TMEM79, DCUN1D2, CCL27, WFDC2, RNF5, RGMA, PIEZO1, TSPO, RGL1, BMP6, PDCD6, BRK1, SHISAL1, KCNE2, NDRG4, CLDN3, SRPK1, FANCI, ABRA, DOCK5,
POMT2, SLC15A4, SYTL1, PRKCI, AGPAT2, SPATA32, OR11H4, AKAP9, MIDN, HFM1, TRIM17, ACVR1C, OR51L1, SFTPA2, OR2L3, VIL1, PEX12, SPINT1, PSPH, EFNA5, EFR3B, RP9, PEX10, HSD3B1, ZNF223,
MAVS, GALNT10, PAK2, CTAG2, SYNJ2, NT5C3B, DOCK9, TRIM69, ETFB, C12orf71, TRIM11, OR12D3, SLA, EPG5, PLPPR3, PARD3, ESAM, EFCAB7, C10orf71, RNF13, TCF19, CYP24A1, MPRIP, OR10W1, PLEKHJ1,
AP5B1, SLC12A7, MORN4, OR13C2, DHRS7B, CYP8B1, NFIC, PSMB8, SPAG9, KLHL3, PRKAG3, DEFB131A, TXNDC9, CACNA2D1, RBP1, OR51E1, BBS1, TACC1, FBXO6, SNX11, RNF126, TM4SF4, ATMIN, AADAT, C5,
CMC4, OTUD7B, PRDM5, OR4K5, ZMIZ2, GDI2, DNAJC10, H1-7, FCHO2, IVD, UCK2, SLC29A2, VEZF1, SPATA19, GOLGA3, ACSL4, PEX3, HUNK, GRIK1, WDR20, LRRC46, VIT, TM7SF3, IER2, IFNL2,
KRTCAP3, OR2L5, SNORC, SCP2, KRTAP19-8, VASP, GPR143, OR51G2, KEAP1, HOOK3, PCDH12, ARHGAP17, ARHGAP9, SFXN2, SREBF1, OR5H2, SLC25A39, LOXL4, DBH, OR51E2, SEC23IP, HNRNPF, CPNE2, MIDEAS, ZNF224,
MORN1, SNX25, ANTXRL, OR1N1, THBS3, KXD1, NMNAT1, RBM12, FYN, FANCD2, SRRM5, MXRA5, LDHA, WASHC2C, IFNA4, ADGRG1, WFDC1, PLEKHN1, TMSB15A, PRR22, FASTKD3, SOCS5, ABCC5, BORCS7, GPRIN2,
GLYCTK, HOXB8, KRTAP19-4, ZFP36L1, IDH1, IFIT2, POC5, CYB5R1, OR10G7, SOX15, SNX7, TPPP, SFRP4, ZDHHC9, VPS37B, OR4A5, IQCF5, AHNAK, SH3D19, RAB39B, PHLDA1, OR5AK2, DOK1, SBNO2, MGLL,
ITIH6, GPR150, RNF19A, AGER, OR5K3, SLC7A5, KRT23, TSC1, HAL, BOC, SCN8A, OR52B6, NT5DC2, UGT2B11, IFNA2, EGFR, THOP1, PIWIL4, TEAD1, CCL24, TKTL1, DVL2, ARHGEF7, KPNA7, CIDEC,
DNPEP, UBLCP1, GKN1, BDNF, HMGXB3, MTCP1, COL13A1, ZFYVE9, PRM1, FZD5, CEP44, GNPDA1, SPPL2A, TTR, P2RY11, SLC8A1, C6orf132, SMURF2, MYO1A, PEDS1, OR2T29, SNX27, CABP1, ADAMTSL5, OR9A2,
MARK2

Link: https://depmap.org/portal/cell_line/ACH-000796
